Set: PNT-2_cell
Species: Homo sapiens
Database: Enrichr library Jensen TISSUES
Set type: genes or proteins expressed in a tissue or cell type
Resource: http://tissues.jensenlab.org/

Genes (14):
ALKBH3 AR ECE1 GLCE HS3ST1 IFNA13 LDOC1 MED13L MSMP NDST1 NDST2 RNF14 RPL19 SULF1
